GO term: aralkylamine N-acetyltransferase activity
Species: Homo sapiens
Database: Gene Ontology annotations
Description: Catalysis of the reaction: a 2-arylethylamine + acetyl-CoA = an N-acetyl-2-arylethylamine + CoA + H+.
Identifier: GO:0004059
Parent terms: is a N-acetyltransferase activity
Aspect: molecular function
Evidence codes: IBA biological aspect of ancestor; IDA direct assay; IEA electronic annotation; TAS traceable author statement

Genes annotated directly (1):
- AANAT (aralkylamine N-acetyltransferase): enables, IDA (has input serotonin; has input O-methylserotonin) PMID:11313340; TAS; IEA; IBA
